Structure: M.vlpaaaaa
Species: Caenorhabditis elegans
Database: Alliance of Genome Resources curated wild-type expression
Description: Uterine muscle 2, of lineage M.vlpaaaaa.
Identifier: WBbt:0004883
Parent terms: is a um2

Genes expressed here (1):
- unc-53 (Adapter protein unc-53;Calponin-homology (CH) domain-containing protein): (Nematoda Life Stage, in situ reporter) PMID:12091307
